Organism: Homo sapiens
Source: Gene Ontology annotations
Aspect: biological process
Evidence codes: ISS sequence or structural similarity

Genes annotated directly (2):
- LYST (lysosomal trafficking regulator): involved in, ISS
- SRGN (serglycin): involved in, ISS

GO term: mast cell secretory granule organization
A process that is carried out at the cellular level which results in the assembly, arrangement of constituent parts, or disassembly of a secretory granule in a mast cell. A secretory granule is a small subcellular vesicle, surrounded by a membrane, that is formed from the Golgi apparatus and contains a highly concentrated protein destined for secretion.
Identifier: GO:0033364
Synonyms: mast cell secretory granule organisation
Parent terms: is a secretory granule organization
Child terms with annotated genes: protein localization to mast cell secretory granule (1)
